Organism: Mus musculus
Source: miEAA, GO Annotations indirect mature

microRNAs (2):
mmu-miR-15a-5p mmu-miR-301b-3p

microRNA set: positive regulation of neurofibrillary tangle assembly (GO:1902998)
